Set: PMC6547541-13059 2019 1713 MOESM2 ESM.xlsx-PageRank DN-Unnamed 81
Species: Homo sapiens
Database: Enrichr library Rummagene signatures
Study: PMC6547541
Set type: gene sets mined from supplementary tables of open-access papers
Resource: https://rummagene.com/

Labelled down (34):
MECP2, SFPQ, TGIF2, XRCC6, TRIM8, SCRT2, STAT1, SOX8, YAP1, THRAP3, SMARCD3, SMG5, TRADD, PRKD2, LEFTY1, NFE2L3, SMO, TRAF7, TP53INP1, WWC1, PTPN22, POFUT1, ZBTB16, RPS6KB2, TEAD4,
TRIB2, TFAM, SLC9A1, TFE3, TNFSF13, MAP2K3, U2AF2, SMAD6, NEDD4L
